interleukin-22 receptor activity
Bos taurus, Gene Ontology annotations

Combining with interleukin-22 and transmitting the signal from one side of the membrane to the other to initiate a change in cell activity.

Identifier: GO:0042018
Synonyms: IL-22 receptor activity; IL-22R
Parent terms: is a cytokine receptor activity
Aspect: molecular function
Evidence codes: IEA electronic annotation

Genes annotated directly (2):
- IL22RA1 (interleukin 22 receptor subunit alpha 1): enables, IEA
- IL22RA2 (interleukin 22 receptor subunit alpha 2): enables, IEA
